Organism: Homo sapiens
Source: Enrichr library Rare Diseases GeneRIF Gene Lists
Set type: genes associated with a disease
Resource: https://www.ncbi.nlm.nih.gov/gene/about-generif

Genes (122):
ABHD16A, ACE, ACE2, ACTA2, ADAR, ADIPOQ, APOA1, AQP1, BAG6, BRCC3, C2, CASP3, CCL17, CCN2, CCR5, CD14, CD4, CD84, CDKN2A, CDKN2B, CMA1, CRP, CTSL, CTSS, CYP1A1,
EFEMP2, ELAVL1, F2, F5, FBLN5, FBN1, FGF23, FLT1, FOXP3, GAS5, GATA4, GRIN3A, GSTP1, GZMB, HCGVIII-2, HGF, HLA-A, HLA-B, HLA-C, HLA-DPB1, HLA-DQB2, HLA-DRB1, HLA-E, HLA-G, HMOX1,
HOTAIR, HP, IGF1, IGFBP1, IGFBP3, IL10, IL1A, IL1B, IL1RN, IL2RA, IL4, IL6, IL6R, ITPKC, ITPR3, KCNN2, LDLR, LEP, LRP1, LTA, MIR145, MIR155, MIR29B1, MIR29B2, MMP1,
MMP12, MMP13, MMP2, MMP3, MMP7, MMP9, MTHFR, NCOA1, NFATC4, NOS3, NOTCH3, P4HA1, PHACTR1, PLA2G7, PLCB1, PLCB4, PPP3CA, PPP3CB, PPP3R1, PRF1, PRRC2A, PSORS1C1, PTGS1, PTX3, RETN,
SCN5A, SERPINE1, SKIC2, SLC8A1, SMAD3, SOD1, SORT1, SPP1, STAT3, TAP2, TGFB1, TGFB2, TGFBR1, TGFBR2, TIMP1, TLR2, TNC, TNF, TNFRSF1A, TP53, VCAN, VEGFA

Gene set: Coronary artery aneurysm
